Phenotype: Recurrent intrapulmonary hemorrhage
Species: Homo sapiens
Database: Human Phenotype Ontology gene annotations
Description: A recurrent hemorrhage occurring within the lung.
Identifier: HP:0006535
Synonyms: Recurrent bleeding into lungs; Recurrent intrapulmonary haemorrhage; Recurrent pulmonary haemorrhage; Recurrent pulmonary hemorrhage
Parent terms: is a Pulmonary hemorrhage

Genes with this phenotype in their diseases (7):
- COL3A1 (collagen type III alpha 1 chain): autosomal dominant Ehlers-Danlos syndrome, vascular type (OMIM:130050)
- CTLA4 (cytotoxic T-lymphocyte associated protein 4): Granulomatosis with polyangiitis (ORPHA:900, frequent)
- HLA-DPA1 (major histocompatibility complex, class II, DP alpha 1): Granulomatosis with polyangiitis (ORPHA:900, frequent)
- HLA-DPB1 (major histocompatibility complex, class II, DP beta 1): Granulomatosis with polyangiitis (ORPHA:900, frequent)
- PRTN3 (proteinase 3): Granulomatosis with polyangiitis (ORPHA:900, frequent)
- PTPN22 (protein tyrosine phosphatase non-receptor type 22): Granulomatosis with polyangiitis (ORPHA:900, frequent)
- WAS (WASP actin nucleation promoting factor): Wiskott-Aldrich syndrome (ORPHA:906, occasional)
